Organism: Homo sapiens
Source: Harmonizome dataset HMDB Metabolites of Enzymes
Set type: metabolite
Association: protein-metabolite associations by manual literature curation
Measurement: association by literature curation

Genes (34):
LPL, DGAT1, LIPC, PNPLA4, APOC3, CPT2, CEL, APOB, PNLIPRP1, CPT1B, MOGAT1, CES1, MTTP, P4HB, PNPLA3, PNLIP, APOA1, CD36, MGLL, APOE, LIPE, CPT1A, PNLIPRP2, CETP, MOGAT2,
LIPA, APOA4, APOA5, LIPF, SLC27A1, LIPG, PLB1, DGAT2, MOGAT3

Gene list: TG(22:0/20:2n6/20:2n6)
Link: http://www.hmdb.ca/metabolites/HMDB46693
